Organism: Mus musculus
Source: Gene Ontology annotations
Aspect: cellular component
Evidence codes: IBA biological aspect of ancestor; IEA electronic annotation; ISO sequence orthology

Genes annotated directly (5):
- Mtrex (Mtr4 exosome RNA helicase): part of, IBA; IEA; ISO
- Tent4a (terminal nucleotidyltransferase 4A): part of, IBA
- Tent4b (terminal nucleotidyltransferase 4B): part of, IBA; ISO
- Zcchc7 (zinc finger, CCHC domain containing 7): part of, IBA
- Zcchc8 (zinc finger, CCHC domain containing 8): part of, IEA; ISO

GO term: TRAMP complex
A multiprotein complex having distributive polyadenylation activity of a variety of RNA substrates including hypomodified and incorrectly folded tRNAs, pre-snRNAs, pre-snoRNAs, incorrectly spliced or processed pre-mRNAs, cryptic unstable transcripts (CUTs), pre-rRNAs and rRNA fragments released as part of rRNA processing. In S. cerevisiae, the complex consists of either Pap2 (also known as Trf4) or Trf5, Air1 or Air2, and Mtr4, and is involved in RNA 3'-end processing and in RNA surveillance and quality control.
Identifier: GO:0031499
Parent terms: is a nuclear protein-containing complex
